# transforming growth factor beta receptor signaling pathway involved in heart development (GO:1905313)

Organism: Mus musculus
Source: miEAA, GO Annotations indirect mature

microRNAs (3):
mmu-miR-130b-3p, mmu-miR-181b-5p, mmu-miR-29b-2-5p
